long QT syndrome 3
Homo sapiens, Rat Genome Database disease ontology annotations

A long QT syndrome that has material basis in dominant inheritance of mutation in the SCN5A gene on chromosome 3p22.2.

Identifier: DOID:0110646
Synonyms: Long QT Syndrome Type 3; LQT3
Parent terms: is a autosomal dominant disease; is a digenic disease; is a long QT syndrome
Evidence codes: EXP inferred from experiment; IAGP association of genotype and phenotype; ISS sequence or structural similarity

Genes annotated directly (1):
- SCN5A (sodium voltage-gated channel alpha subunit 5): EXP from CTD; EXP from CTD PMID:17805561; IAGP from ClinVar; 65 more | susceptibility, IAGP from OMIM | treatment, IAGP PMID:30566038
